# regulation of synaptic vesicle cycle

Organism: Sus scrofa
Source: Gene Ontology annotations
Aspect: biological process
Evidence codes: IBA biological aspect of ancestor; IEA electronic annotation

Any process that modulates the frequency, rate or extent of the synaptic vesicle cycle.

Genes annotated directly (1):
- DNAJC5 (DnaJ heat shock protein family (Hsp40) member C5): involved in, IBA

Genes annotated directly: involved in, IEA (5):
- CASP3 (caspase 3)
- PSEN1 (presenilin 1)
- PRKAR1B (protein kinase cAMP-dependent type I regulatory subunit beta)
- BSN (bassoon presynaptic cytomatrix protein)
- PLD1 (phospholipase D1)

Identifier: GO:0098693
Parent terms: is a regulation of vesicle-mediated transport
Regulates: regulates synaptic vesicle cycle
